Relations of Homo sapiens POP1 in MSigDB transcription factor motif sets, through Pathway Commons

POP1 has its expression controlled by MAFG; MYC; NFE2L1.